Transcription factor: FOXM1 (forkhead box M1)
Species: Homo sapiens
Database: ChEA3 tissue library, adipose
Content: genes co-expressed with the factor in samples of this tissue

Co-expressed genes (300):
GTSE1, UBE2C, TYMS, CENPM, CCNB2, KIFC1, TPX2, SACK1D, E2F8, PLK1, RAD54L, CDCA5, PBK, MYBL2, CDCA8, KIF4A, MKI67, TK1, TROAP, MELK, RIBC2, PTTG1, PRR11, PRC1, ANLN,
MCM4, CENPA, TCF19, CDC6, SPAG5, ASF1B, KIF2C, CKAP2L, TRIP13, TOP2A, CDC25C, KIF20A, KIF11, CDT1, KIF23, GINS2, NCAPD2, NEK2, HJURP, HMMR, PIMREG, E2F1, DTL, FANCI, BUB1,
PKMYT1, RRM2, ORC1, AURKA, ZWINT, KPNA2, MCM2, CEP55, SKA3, UBE2T, TACC3, ESPL1, DIAPH3, ERCC6L, DEPDC1B, ATAD2, KIF15, NUF2, FANCA, LMNB1, CCNB1, CDK1, HASPIN, CDC20, NEIL3,
PLK4, RAD51, RMI2, NCAPG, TTK, KIF18B, CENPU, SHCBP1, DEPDC1, FBXO5, DNMT1, CCNA2, TUBB, CDC45, TIMELESS, DLGAP5, POLA2, CENPK, CENPF, KIF18A, LMNB2, RAD51AP1, NCAPD3, GINS1, APOBEC3B,
NUSAP1, CENPO, BLM, RUMY3, TEDC2, POLE2, CDCA2, MCM10, MCM5, GBX2, CDCA7, INCENP, KIF14, ZWILCH, GPR19, ACTB, WDHD1, EME1, DDIAS, FEN1, PSRC1, ARHGAP11A, CDCA4, MTFR2, TICRR,
CDC25A, MAD2L1, CSE1L, CENPE, EXO1, CENPH, RACGAP1, UBE2S, GAPDH, NCAPG2, RUMY2, POC1A, PCNA, BUB1B, ATP5MC1P4, ZNF887P, ACRV1, CIP2A, CKS2, TEX15, RFC2, POLQ, AC243687.1, DYNC2I2, UHRF1,
MCM6, PKM, SMC4, BRIP1, ECT2, KIF24, TMSB15A, KNL1, ZNF367, MND1, ENO1, HPDL, PARPBP, RFWD3, FANCG, RP11-564D11.3, PHF19, CKAP5, ESCO2, RFC5, NSD2, LIG1, RECQL4, KIF20B, CLSPN,
CKAP2, RUMY4, C1QL4, FBXO43, FAM81A, CALR, ZNF488, CDC7, GPRIN1, TFDP1, SMC2, KIF22, HMGB3, RAD54B, CIT, DBF4, RBL1, CCNE2, CEP72, SMIM45, RP11-57B24.1, RRM1, MYPN, NCAPH, ELOVL2,
ZNF732, FOSL1, ASPM, PRIM1, TMPO, GPR3, FOXRED2, JPT2, TUBA1B, KNSTRN, POLA1, TUBA1C, ACOT7, WRAP53, C1QL1, STMN1, UBA52P6, RDM1, GMNN, CERS1, E2F7, CHEK1, MCM7, H2AZ1, ADRA1D,
TCOF1, PAICS, CDKN3, FAM111B, RANGAP1, HELLS, HMGA1, CENPW, HOXD11, GMPS, WDR54, RP11-381E24.1, E2F2, MCM3, SGO2, CENPS-CORT, SYNGR3, ACTG1, NDC80, DLK2, TUBB4B, NRM, JPT1, PHLDA2, ALYREF,
SPDL1, POLD1, WNK4, BORA, STIP1, NETO2, LRRC59, CDK2, SAPCD2, CTB-60B18.22, RNASEH2A, PTBP1, GANAB, RELL2, EFTUD2, THOC3, ZNF730, CHAF1B, FANCB, MSH6, GOT2, TOMM34, NEFH, RBBP8, CCNF,
DLL3, TP73, PFN1, ETV4, FOXL2, MIS18A, TPI1, PLEKHN1, CTD-2116N17.1, NUP188, ESX1, SF3B3, CDCA7L, TAF7L, PAFAH1B3, AC114776.1, PLEK2, PDIA4, SUPT16H, MICB, COTL1, RMI1, CTPS1, SSRP1, TAF6
